anxiety disorder
Homo sapiens, Harmonizome dataset DISEASES Text-mining Gene-Disease Association Evidence Scores

A cognitive disorder that involves an excessive, irrational dread of everyday situations. (Human Disease Ontology, DOID_2030)

Set type: disease
Association: gene-disease associations from automated text-mining of biomedical literature
Measurement: association by text-mining

Genes (402):
PTK7 HTR1A SLC6A4 CCKBR MAOA CCK CRH TPH2 COMT NPSR1 BDNF HTR2A POMC USP39 CRHR1 RGS2 SLC6A2 SNRPD1 NPS TPH1 BPI DEAF1 OR13H1 GAD2 TMEM132D
FKBP5 OPRK1 DBI HTR3A TMEM132E CRHR2 AMY1C AMY1B AMY1A DRD4 ADORA2A CCKAR CYP2D6 CAPS2 CORT CYP2D7 TRH HTR2C CPED1 NPY FOS PLEKHG1 CALCOCO1 LPP NTRK3
MYDGF FGFBP3 DCXR HCRT DRD2 ANO2 GABRA6 GAD1 CAMP NR3C1 GABRB1 DRD1 DRD3 PSMB4 CYP1A2 GOLPH3 HTR1B SDK2 NPY5R TAC1 TMEM98 OXT RNASE2 MEA1 SPX
SLITRK5 APOL3 PPIG HES5 ABAT ADAD2 GRIK5 SLC6A3 TRIP12 PTH2 EFHC2 GRM2 GABRA5 FUT3 CMAS HCRTR2 WDHD1 PTH2R KCNK6 GPM6A CDK18 MATK KCTD5 DAOA WNT10A
UCN OIT3 APBB1IP PNP TSPO FLNA ZDHHC9 AADACL3 LY96 MYO3A APOL2 SLC3A1 CYP2C19 LRP5 CREM TES NTF3 MIR22 GRPR NCR3 TACR1 MAOB PNOC SLC6A1 TNFRSF14
RGS17 PLXNA2 RGS7 PER2 LSAMP CC2D1A ATAD3A GHRH OPRL1 PDLIM4 HTR1D PDLIM2 SP6 APPL1 MANEA DIS3 NGF SNRPD2 TNFRSF4 SH3RF1 GABRB3 PAWR NUCB2 ADAT2 PSMD9
SEPTIN11 AVPR1B NOL3 CES1 MAP2K5 PXDNL TNR SERP1 INS RAB4A IVL PRLH CLPB AVPR1A PDE1A JMJD6 GNB1 BDKRB2 OR10R2 MAPK1IP1L MEGF6 WDFY2 HOXB8 HCRTR1 PHGDH
SRGAP3 ELP1 TBX20 TRAF3IP2 USP4 SLITRK1 ALDH2 TAP1 OXTR CYREN NPPA TAS1R3 GRM8 GRM7 LORICRIN MGAM PER1 FAAH TOR1A FAIM2 BATF2 PORCN LRRC38 PRL GAL
ASIC2 HTRA2 DCX IKBKE PRSS21 PNMT GABRA1 SULT1A4 MPIG6B PLEKHN1 IMPA1 PVALB ORM1 SRD5A1 BMX CTSC ADAMTS2 BMAL2 PKP1 NPY1R HAT1 CAMKK2 MEMO1 ATP1A3 EPHA4
TRDN GABRA2 THAP1 GHRL KCNK9 ESPN ARTN CTNND2 PRKCD CREB1 FBXW2 RASD1 AURKAIP1 UST WRAP73 CRP P2RX4 NBPF8 PARG PER3 APOLD1 NDUFS7 GRIA3 GTF2I CLCN2
CFAP74 APP MMD ADAM28 CKAP2 AKR1C1 CD4 GRIK1 DLG1 HOMER1 SIM2 NMS MGP OPRM1 CUTA NBPF10 RORA BRCA1 ASIC1 TMBIM4 SLC45A2 ASPH DROSHA OR6B2 NLE1
ATG4C ASPM KEAP1 ACKR1 CEACAM8 BRCA2 TGFBR1 FMR1 NAA50 ADA OR10K1 PGR SYK POLI IARS1 F8 TMEM51 CARS1 PPCS GLO1 TNFSF13B PSAP FOXP2 NF1 P2RX7
ADRA1D SIX5 OR4F29 MCM8 ACE2 GRM5 FGD1 IDH2 TNFRSF13B SLC2A2 PGD THEM5 WAPL IDH1 NR3C2 NADK FOXD3 GH1 TPRG1L EHF SGCE TBK1 NBL1 OR10A4 MNT
SERPINA2 STAB2 HARS1 PDSS1 FXYD1 CLTC MAP3K20 DNAH8 PPP2CA WARS1 MBP PDYN TP73 ALAD SAA1 ESD TKT PRRC2A PYGB HSPA4 PYGL PGM1 COL3A1 ODC1 PADI4
PYGM GP1BA MARS1 CILK1 FLCN LATS1 PIK3C2A HINT1 PDE4B RUNX1T1 GRM1 DRD5 ADORA1 CDKN1B CCNA2 GSR NPR3 GABRG2 NFIC NFIX PREB SIGLEC10 REST SLC17A6 HSPG2
MPO HMBS CLU OR10T2 MASP2 IGLV3-9 FTH1 FTL SPSB1 DAO GCH1 HSP90AA1 HRAS EED BOC SLC1A2 CXCL8 NDUFS4 DBH TNFRSF1B PYY DTNBP1 HLA-A LST1 PIDD1
MYH6 MID2
